cannabinoid signaling pathway (GO:0038171)
Mus musculus, miEAA, GO Annotations indirect mature

microRNAs (13):
mmu-miR-3572-3p, mmu-miR-466i-3p, mmu-miR-362-3p, mmu-miR-466m-3p, mmu-miR-19b-3p, mmu-let-7b-5p, mmu-miR-329-3p, mmu-miR-7b-5p, mmu-miR-669f-3p, mmu-miR-301b-3p, mmu-miR-466f-3p, mmu-miR-466o-3p, mmu-miR-467f
